neuromast development (GO:0048884)
Danio rerio, FishEnrichr library GO Biological Process 2018

Set type: genes annotated to a Gene Ontology biological process

Genes (43):
- fgf10a (fibroblast growth factor 10a)
- setb (SET nuclear proto-oncogene b)
- slc12a5b (solute carrier family 12 member 5b)
- cd74b (CD74 molecule, major histocompatibility complex, class II invariant chain b)
- neurog1 (neurogenin 1)
- tgfb1a (transforming growth factor, beta 1a)
- prox1a (prospero homeobox 1a)
- rtn4a (reticulon 4a)
- rspo3 (R-spondin 3)
- htt (huntingtin)
- abhd12 (abhydrolase domain containing 12, lysophospholipase)
- aldh1l1 (aldehyde dehydrogenase 1 family, member L1)
- s1pr2 (sphingosine-1-phosphate receptor 2)
- wnk1b (WNK lysine deficient protein kinase 1b)
- ap1b1 (adaptor related protein complex 1 subunit beta 1)
- cd74a (CD74 molecule, major histocompatibility complex, class II invariant chain a)
- cldnb (claudin b)
- kif3b (kinesin family member 3B)
- lmln (leishmanolysin like peptidase)
- llgl1 (LLGL scribble cell polarity complex component 1)
- cib2 (calcium and integrin binding family member 2)
- ocrl (OCRL inositol polyphosphate-5-phosphatase)
- rtn4b (reticulon 4b)
- atp2b1a (ATPase plasma membrane Ca2+ transporting 1a)
- dkk1b (dickkopf WNT signaling pathway inhibitor 1b)
- slc26a2 (solute carrier family 26 member 2)
- sulf1 (sulfatase 1)
- rgs18 (regulator of G protein signaling 18)
- wnt5b (wingless-type MMTV integration site family, member 5b)
- cav1 (caveolin 1)
- pcsk5a (proprotein convertase subtilisin/kexin type 5a)
- smad5 (SMAD family member 5)
- shroom3 (shroom family member 3)
- erbb2 (erb-b2 receptor tyrosine kinase 2)
- llgl2 (LLGL scribble cell polarity complex component 2)
- dkk1a (dickkopf WNT signaling pathway inhibitor 1a)
- kremen1 (kringle containing transmembrane protein 1)
- dkk2 (dickkopf WNT signaling pathway inhibitor 2)
- tomt (transmembrane O-methyltransferase)
- edn1 (endothelin 1)
- atoh1a (atonal bHLH transcription factor 1a)
- lef1 (lymphoid enhancer binding factor 1)
- tmie (transmembrane inner ear)
